# PMC9476566-12915 2022 1404 MOESM24 ESM.xlsx-RGS Sources And details-Gene PITX2

Organism: Homo sapiens
Source: Enrichr library Rummagene transcription factors
Set type: gene sets mined from supplementary tables of open-access papers
Resource: https://rummagene.com/

Genes (80):
SETD7, KDM6B, SETDB1, KDM6A, HDAC10, SETD3, SETD1B, SETD1A, TET3, KAT8, KDM3A, SETDB2, KDM5C, SET, SETD6, KDM4D, KDM4B, HDAC2, HDAC9, MBD1, TDG, HDAC3, EED, KAT7, KDM4A,
MBD2, MECP2, SETD4, KDM5D, MBD4, KAT6B, KDM5B, KDM2A, KDM4C, HDAC6, DNMT3L, TRDMT1, HDAC11, SUZ12, KDM3B, SETD2, SMYD5, SMYD1, HAT1, MBD3, KDM7A, KDM4F, DNMT3B, KAT5, KDM1B,
SETD5, HDAC1, EZH1, HDAC7, KAT2B, KDM2B, KAT6A, SUV39H2, SMYD3, KDM5A, TET1, KDM1A, EZH2, HDAC5, UHRF2, SMYD2, KAT2A, HDAC8, DNMT3A, TET2, HDAC4, KDM8, DNMT1, JARID2, SUV39H1,
SETSIP, MBD5, SMYD4, UHRF1, KDM4E

Study: PMC9476566
